Organism: Rattus norvegicus
Source: Gene Ontology annotations
Aspect: biological process
Evidence codes: IBA biological aspect of ancestor; IDA direct assay; IEA electronic annotation; ISO sequence orthology

Genes annotated directly (3):
- Impa1: involved in, IEA
- Impa2: involved in, IEA
- Isyna1 (inositol-3-phosphate synthase 1): involved in, IDA PMID:19188364; IDA PMID:23504145; IDA PMID:6773943; IDA PMID:885873; 3 more

GO term: inositol biosynthetic process
The chemical reactions and pathways resulting in the formation of inositol, 1,2,3,4,5,6-cyclohexanehexol, a growth factor for animals and microorganisms.
Identifier: GO:0006021
Synonyms: inositol anabolism; inositol biosynthesis; inositol formation; inositol synthesis; vitamin Bh biosynthesis; vitamin Bh biosynthetic process
Parent terms: is a inositol metabolic process; is a polyol biosynthetic process
